Organism: Homo sapiens
Source: MSigDB 2026.2.Hs, WikiPathways

Members (47):
- ABCA1 (ATP binding cassette subfamily A member 1)
- ABCG1 (ATP binding cassette subfamily G member 1)
- ACAT2 (acetyl-CoA acetyltransferase 2)
- ACOT2 (acyl-CoA thioesterase 2)
- ACSL1 (acyl-CoA synthetase long chain family member 1)
- ACSL3 (acyl-CoA synthetase long chain family member 3)
- ACSL4 (acyl-CoA synthetase long chain family member 4)
- CH25H (cholesterol 25-hydroxylase)
- CYP27A1 (cytochrome P450 family 27 subfamily A member 1)
- CYP46A1 (cytochrome P450 family 46 subfamily A member 1)
- CYP51A1 (cytochrome P450 family 51 subfamily A member 1)
- DHCR24 (24-dehydrocholesterol reductase)
- DHCR7 (7-dehydrocholesterol reductase)
- EBP (EBP cholestenol delta-isomerase)
- ELOVL2 (ELOVL fatty acid elongase 2)
- ELOVL3 (ELOVL fatty acid elongase 3)
- ELOVL4 (ELOVL fatty acid elongase 4)
- ELOVL5 (ELOVL fatty acid elongase 5)
- FADS1 (fatty acid desaturase 1)
- FADS2 (fatty acid desaturase 2)
- FASN (fatty acid synthase)
- FDFT1 (farnesyl-diphosphate farnesyltransferase 1)
- FDPS (farnesyl diphosphate synthase)
- GGPS1 (geranylgeranyl diphosphate synthase 1)
- HMGCR (3-hydroxy-3-methylglutaryl-CoA reductase)
- HMGCS1 (3-hydroxy-3-methylglutaryl-CoA synthase 1)
- HMGCS2 (3-hydroxy-3-methylglutaryl-CoA synthase 2)
- HSD17B7 (hydroxysteroid 17-beta dehydrogenase 7)
- IDI1 (isopentenyl-diphosphate delta isomerase 1)
- LBR (lamin B receptor)
- LSS (lanosterol synthase)
- MSMO1 (methylsterol monooxygenase 1)
- MVD (mevalonate diphosphate decarboxylase)
- MVK (mevalonate kinase)
- MYLIP (myosin regulatory light chain interacting protein)
- NR1H2 (nuclear receptor subfamily 1 group H member 2)
- NR1H3 (nuclear receptor subfamily 1 group H member 3)
- NSDHL (NAD(P) dependent 3-beta-hydroxysteroid dehydrogenase NSDHL)
- PMVK (phosphomevalonate kinase)
- SC5D (sterol-C5-desaturase)
- SCD (stearoyl-CoA desaturase)
- SOAT1 (sterol O-acyltransferase 1)
- SOAT2 (sterol O-acyltransferase 2)
- SQLE (squalene epoxidase)
- SREBF1 (sterol regulatory element binding transcription factor 1)
- SREBF2 (sterol regulatory element binding transcription factor 2)
- TM7SF2 (transmembrane 7 superfamily member 2)

Gene set: WP_CHOLESTEROL_METABOLISM_WITH_BLOCH_AND_KANDUTSCH_RUSSELL_PATHWAYS
Cholesterol metabolism with Bloch and Kandutsch Russell pathways
Exact source: WP4718
